microRNA set: Scai
Species: Mus musculus
Database: miEAA, miRTarBase mature

microRNAs (2):
mmu-miR-190a-5p, mmu-miR-181a-5p
